Organism: Homo sapiens
Source: miEAA, miRTarBase mature

microRNAs (63):
hsa-miR-122-3p, hsa-miR-122-5p, hsa-miR-1224-3p, hsa-miR-1227-3p, hsa-miR-124-3p, hsa-miR-1249-5p, hsa-miR-1304-3p, hsa-miR-1307-3p, hsa-miR-1321, hsa-miR-148b-3p, hsa-miR-149-3p, hsa-miR-1976, hsa-miR-199a-3p, hsa-miR-199b-3p, hsa-miR-222-5p, hsa-miR-3129-5p, hsa-miR-3135b, hsa-miR-3202, hsa-miR-3652, hsa-miR-3664-5p, hsa-miR-3925-3p, hsa-miR-4264, hsa-miR-4271, hsa-miR-4279, hsa-miR-4422,
hsa-miR-4428, hsa-miR-4430, hsa-miR-4480, hsa-miR-4510, hsa-miR-4638-5p, hsa-miR-4639-3p, hsa-miR-4722-3p, hsa-miR-4725-3p, hsa-miR-4728-5p, hsa-miR-4739, hsa-miR-4746-3p, hsa-miR-4747-5p, hsa-miR-4756-5p, hsa-miR-4797-3p, hsa-miR-504-3p, hsa-miR-5196-5p, hsa-miR-520a-5p, hsa-miR-525-5p, hsa-miR-550b-2-5p, hsa-miR-6127, hsa-miR-6129, hsa-miR-6130, hsa-miR-6133, hsa-miR-622, hsa-miR-6722-5p,
hsa-miR-6727-3p, hsa-miR-6747-3p, hsa-miR-6780b-5p, hsa-miR-6783-5p, hsa-miR-6785-5p, hsa-miR-6794-3p, hsa-miR-6797-5p, hsa-miR-6835-3p, hsa-miR-6883-5p, hsa-miR-7515, hsa-miR-766-3p, hsa-miR-935, hsa-miR-936

microRNA set: NOL10
